# neuropeptide signaling pathway (GO:0007218)

Organism: Drosophila melanogaster
Source: FlyEnrichr library GO Biological Process GeneRIF Predicted zscore
Set type: genes predicted for the term from their co-expression with genes already linked to it

Genes (80):
- spg (sponge)
- Rok (Rho kinase)
- Ubr3 (Ubr3 ubiquitin ligase)
- Chd1 (Chromodomain-helicase-DNA-binding protein 1)
- Als2 (Amyotrophic lateral sclerosis 2)
- Gprk2 (G protein-coupled receptor kinase 2)
- Fak (Focal adhesion kinase)
- mbc (myoblast city)
- C3G (C3G guanyl-nucleotide exchange factor)
- skd (skuld)
- Sos (Son of sevenless)
- kug (kugelei)
- DIP2 (DISCO Interacting Protein 2)
- Sec16 (Secretory 16)
- Wnk (Wnk kinase)
- Sik3 (Salt-inducible kinase 3)
- Dcr-1 (Dicer-1)
- mop (myopic)
- mask (multiple ankyrin repeats single KH domain)
- Dys (Dystrophin)
- pps (protein partner of snf)
- mld (molting defective)
- HDAC4 (Histone deacetylase 4)
- par-1 (par-1)
- RhoGEF2 (Rho guanine nucleotide exchange factor 2)
- Polr2A (RNA polymerase II subunit A)
- bun (bunched)
- Hcs (Holocarboxylase synthetase)
- Orai (orai)
- cher (cheerio)
- east (enhanced adult sensory threshold)
- Hipk (Homeodomain interacting protein kinase)
- PDZ-GEF (PDZ domain-containing guanine nucleotide exchange factor)
- Mbs (Myosin binding subunit)
- rictor (rapamycin-insensitive companion of Tor)
- enok (enoki mushroom)
- Su(dx) (Suppressor of deltex)
- spen (split ends)
- pigs (pickled eggs)
- Apc (APC-like)
- babo (baboon)
- fs(1)h (female sterile (1) homeotic)
- kto (kohtalo)
- kibra (kibra)
- klar (klarsicht)
- Dscam1 (Down syndrome cell adhesion molecule 1)
- tud (tudor)
- shn (schnurri)
- hep (hemipterous)
- Ten-m (Tenascin major)
- Dhc64C (Dynein heavy chain 64C)
- Bruce (BIR repeat containing ubiquitin-conjugating enzyme)
- l(2)gd1 (lethal (2) giant discs 1)
- larp (La related protein)
- Slik (Sterile20-like kinase)
- poe (purity of essence)
- Sara (Smad anchor for receptor activation)
- htt (huntingtin)
- SCAR (SCAR)
- tefu (telomere fusion)
- mei-41 (meiotic 41)
- sktl (skittles)
- Rbcn-3A (Rabconnectin-3A)
- Snoo (Sno oncogene)
- Kdm2 (Lysine demethylase 2)
- kuz (kuzbanian)
- Pcf11 (Pcf11 cleavage and polyadenylation factor subunit)
- kst (karst)
- wge (winged eye)
- Rme-8 (Receptor mediated endocytosis 8)
- msps (mini spindles)
- subdued (subdued)
- Csk (C-terminal Src kinase)
- Patronin (patronin)
- Atg2 (Autophagy-related 2)
- Hnf4 (Hepatocyte nuclear factor 4)
- trr (trithorax-related)
- osa (osa)
- yata (yata)
- rno (rhinoceros)
